Organism: Homo sapiens
Source: Enrichr library PFOCR Pathways 2023
Set type: genes read from a pathway figure of a published paper
Resource: https://pfocr.wikipathways.org/

Genes (31):
- ACADL (acyl-CoA dehydrogenase long chain)
- ACADM (acyl-CoA dehydrogenase medium chain)
- ACADS (acyl-CoA dehydrogenase short chain)
- ACADVL (acyl-CoA dehydrogenase very long chain)
- ACO2 (aconitase 2)
- CPT2 (carnitine palmitoyltransferase 2)
- CS (citrate synthase)
- DLD (dihydrolipoamide dehydrogenase)
- FABP3 (fatty acid binding protein 3)
- FH (fumarate hydratase)
- FLNB (filamin B)
- HADH (hydroxyacyl-CoA dehydrogenase)
- HADHA (hydroxyacyl-CoA dehydrogenase trifunctional multienzyme complex subunit alpha)
- IDH2 (isocitrate dehydrogenase (NADP(+)) 2)
- MDH1 (malate dehydrogenase 1)
- MDH1B (malate dehydrogenase 1B)
- MDH2 (malate dehydrogenase 2)
- OGDH (oxoglutarate dehydrogenase)
- PECR (peroxisomal trans-2-enoyl-CoA reductase)
- SCP2 (sterol carrier protein 2)
- SDHA (succinate dehydrogenase complex flavoprotein subunit A)
- SDHAF1 (succinate dehydrogenase complex assembly factor 1)
- SDHAF2 (succinate dehydrogenase complex assembly factor 2)
- SDHB (succinate dehydrogenase complex iron sulfur subunit B)
- SDHC (succinate dehydrogenase complex subunit C)
- SDHD (succinate dehydrogenase complex subunit D)
- SLC25A20 (solute carrier family 25 member 20)
- SUCLA2 (succinate-CoA ligase ADP-forming subunit beta)
- SUCLG1 (succinate-CoA ligase GDP/ADP-forming subunit alpha)
- SUCLG2 (succinate-CoA ligase GDP-forming subunit beta)
- TG (thyroglobulin)

Gene set: PMC6759601 F5
Study: PMC6759601
